Organism: Mus musculus
Source: Alliance of Genome Resources disease annotations
Evidence codes: IEA electronic annotation

Associated genes (1):
- Dnm1l (dynamin 1-like): implicated via orthology, IEA based on DNM1L (Hsa)

Disease: optic atrophy 5
An optic atrophy characterized by degeneration of retinal ganglion cells resulting in slowly progressive visual loss with variable onset from the first to third decades that has material basis in heterozygous of mutation in DNM1L on chromosome 12p11.21.
Identifier: DOID:0111438
Synonyms: OPA5
Parent terms: is a autosomal dominant disease; is a Hereditary Optic Atrophies
